DDIT4 (Homo sapiens): relations recorded in curated interaction databases

DDIT4 interacts with BTRC (IntAct/BioGRID) [PMID 19557001]; CUL4A (IntAct/BioGRID) [PMID 19557001, 36688959]; DCAF15 (BioGRID) [PMID 31452512]; DCAF6 (BioGRID) [PMID 36688959]; DDB1 (IntAct/BioGRID) [PMID 19557001]; FOXD4L6 (IntAct) [PMID 32814053]; GSK3B (BioGRID) [PMID 19557001]; HNF4A (BIND) [PMID 14988562]; HNRNPH1 (BioGRID) [PMID 26760575]; HSPA4 (IntAct/BioGRID/HPRD) [PMID 16713569]; HSPB2 (IntAct/BioGRID) [PMID 26465331]; HUWE1 (BioGRID) [PMID 25147182, 34314700]; KEAP1 (IntAct) [PMID 32814053]; KLF3 (IntAct) [PMID 32814053]; LRIF1 (BioGRID/HPRD) [PMID 16169070]; LRRK2 (IntAct/BioGRID) [PMID 29513927]; MTF2 (IntAct) [PMID 32814053]; NEDD4 (BioGRID) [PMID 27494837]; NME2P1 (BioGRID) [PMID 33961781]; PDPK1 (IntAct/BioGRID) [PMID 21900206]; PECAM1 (IntAct) [PMID 32814053]; PLCG1 (IntAct) [PMID 19557001]; PMF1 (IntAct) [PMID 32814053]; PRKN (BioGRID) [PMID 25101677]; RIF1 (IntAct) [PMID 16169070].
DDIT4 interacts with RIGI (BioGRID) [PMID 32513696]; SLC3A2 (IntAct) [PMID 32814053]; TXNIP (BioGRID) [PMID 21460850]; UBC (IntAct) [PMID 19557001]; UBE2K (IntAct) [PMID 32814053]; VHL (IntAct) [PMID 32814053]; VSX2 (IntAct) [PMID 32814053]; YWHAB (BioGRID) [PMID 18198340]; YWHAZ (IntAct/BioGRID) [PMID 18198340, 22001647]; ZNF488 (IntAct) [PMID 32814053].
DDIT4 is in a complex with BTRC (CORUM) [PMID 19557001]; CUL4A (CORUM) [PMID 19557001]; DDB1 (CORUM) [PMID 19557001].